# Snap25

Organism: Rattus norvegicus
Source: miEAA, miRTarBase mature

microRNAs (2):
- rno-miR-146a-5p
- rno-miR-128-3p
